# MP_ABNORMAL_NASAL_PLACODE_MORPHOLOGY

Organism: Mus musculus
Source: MSigDB 2026.2.Mm, Mammalian Phenotype Ontology

any structural anomaly in the paired ectodermal placodes that come to lie in the bottom of the olfactory pits as the pits are deepened by the growth of the surrounding medial and lateral nasal processes; the nasal placode gives rise to the olfactory epithelium of the nose

Members (13):
Hhex, Pax6, Hes1, Otx2, Ptch1, Csk, Dkk1, Rdh10, Chd7, Hesx1, Six3, Foxg1, Gli3

Exact source: MP:0006292
